gga-miR-138-2-3p
Gallus gallus, miRDB v6.0

Method: targets predicted by MirTarget, scored from 50 to 100; a score above 80 is most likely real

Predicted targets, score 80 to 90 (187):
A2ML2, ABCC1, ADD3, ADM, ANLN, APPBP2, ARB2A, ARHGAP10, ARHGAP15, ARL15, ASCL4, ASXL3, ATAD2B, ATP6V0B, ATP8A1, BEND6, C21orf91, C5orf24, CACNA2D1, CASK, CAT, CCDC117, CCR6, CEP57, CEPT1,
CHCHD1, CNKSR2, COL19A1, CORO2A, CRMP1, CTBS, DBX2, DCLK1, DDX60, DESI2, DHRS7B, DIPK2A, DNAAF9, DNAJB6, DOCK7, DPH7, DUSP1, EFCAB11, EOMES, ERCC6, ETAA1, F3, FAM126B, FGL1B, FKBP4,
FSHB, FZD3, GABPB1, GABRD, GALNT13, GAS7, GCNT4, GDPD5, GNB4, GPR12, GSPT2, HACD1, HECW2, HOMER1, HPS3, IBA57, IDE, IPMK, ISL1, ITGA4, ITGB8, JCAD, KBTBD2, KHDRBS3, KIAA1549L,
KIF18A, LARP4B, LAS1L, LGALSL2, LOC101749460, LOC417386, LOC418927, LOC771545, LRRC8C, LYN, MACIR, MAN1A1, MATR3, MBTD1, MBTPS2, MFSD2B, MFSD8, MLLT1, MLLT3, MMADHC, MNT, MOCS1, MYCN, MYO7A, NAA60,
NBEA, NCAM2, NCLN, NDUFB8, NEK6, NINJ1, NOX4, NRBF2, NT5C1B, NUDT4, OGFRL1, OSBPL6, PAWR, PCMTD1, PCMTD2, PDE10A, PDGFRA, PDIA5, PDLIM5, PDZD8, PFKP, PHF21A, PIF1, PIKFYVE, PISD,
PITPNM1, PLEKHF2, PPM1A, PPP4R4, PRKG1, PRR16, PSMA1, RALGPS2, RAPGEF2, RAPGEF5, RASSF9, RBM22, REEP5, RFLNA, RGMB, RGS10, RGS12, RIC1, RPS6KB1, RTCB, SAMD8, SCUBE1, SDR16C6, SEMA5B, SIM1,
SLC35B3, SLC7A3, SMARCC1, SNX2, SOCS6, SSBP2, ST8SIA3L, STOX2, SULT4A1, SUSD1, SYTL5, TAF5L, TAFA1, TCP11L1, TENT5A, TMC1, TMEM106C, TMEM14C, TPBG, TPK1, TRAF3, TRAPPC12, TRERF1, TRPM7, TSTD1,
TTC9, VDAC1, VDAC2, VGLL4, VSTM2A, WDR43, WDR48, WEE1, WRB, WSCD1, ZFHX4, ZNF644

Predicted targets, score 90 to 100 (99):
- ACPP (acid phosphatase, prostate)
- AFTPH (aftiphilin)
- ANGPT1 (angiopoietin 1)
- APPL1 (adaptor protein, phosphotyrosine interacting with PH domain and leucine zipper 1)
- ARL2BP (ADP ribosylation factor like GTPase 2 binding protein)
- ASPA (aspartoacylase)
- BANP (BTG3 associated nuclear protein)
- BNIP3L (BCL2 interacting protein 3 like)
- BRINP3 (BMP/retinoic acid inducible neural specific 3)
- CACHD1 (cache domain containing 1)
- CALB1 (calbindin 1)
- CBLB (Cbl proto-oncogene B)
- CCSER1 (coiled-coil serine rich protein 1)
- CDH8 (cadherin 8)
- CDV3 (CDV3 homolog)
- CIPC (CLOCK interacting pacemaker)
- CLDND1 (claudin domain containing 1)
- CNTN1 (contactin 1)
- CTCF (CCCTC-binding factor)
- DNAJB14 (DnaJ heat shock protein family (Hsp40) member B14)
- DNAJC13 (DnaJ heat shock protein family (Hsp40) member C13)
- DST (dystonin)
- EFCAB3 (EF-hand calcium binding domain 3)
- ELF2 (E74 like ETS transcription factor 2)
- EPB41L1 (erythrocyte membrane protein band 4.1 like 1)
- EPHA6 (EPH receptor A6)
- ETS1 (v-ets avian erythroblastosis virus E26 oncogene homolog 1)
- EXTL2 (exostosin like glycosyltransferase 2)
- FAM3C (family with sequence similarity 3, member C)
- FLRT2 (fibronectin leucine rich transmembrane protein 2)
- FMR1 (Fragile X messenger ribonucleoprotein 1)
- FUT9 (fucosyltransferase 9)
- GAN (gigaxonin)
- GPAM (glycerol-3-phosphate acyltransferase, mitochondrial)
- GRAMD3 (GRAM domain containing 3)
- HAPLN1 (hyaluronan and proteoglycan link protein 1)
- HDAC9 (histone deacetylase 9)
- HSDL2 (hydroxysteroid dehydrogenase like 2)
- ITGA6 (integrin subunit alpha 6)
- KBTBD3 (kelch repeat and BTB domain containing 3)
- KCNJ6 (potassium inwardly rectifying channel subfamily J member 6)
- KCNK13 (potassium two pore domain channel subfamily K member 13)
- KCTD6 (potassium channel tetramerization domain containing 6)
- KLF6 (Kruppel like factor 6)
- KLHL15 (kelch like protein 15)
- KYNU (kynureninase)
- LMLN (leishmanolysin like peptidase)
- LRRC49 (leucine rich repeat containing 49)
- LYSMD2 (LysM domain containing 2)
- MAML2 (mastermind like transcriptional coactivator 2)
- MAPRE1 (microtubule associated protein RP/EB family member 1)
- MYCT1 (myc target 1)
- MYH1D (myosin, heavy chain 1D, skeletal muscle (similar to human myosin, heavy chain 1, skeletal muscle, adult))
- NFATC3 (nuclear factor of activated T-cells 3)
- NLGN1 (neuroligin 1)
- NME1 (NME/NM23 nucleoside diphosphate kinase 1)
- OTOGL (otogelin-like)
- PARD3 (par-3 family cell polarity regulator)
- PCSK2 (proprotein convertase subtilisin/kexin type 2)
- PDE8B (phosphodiesterase 8B)
- PHAX (phosphorylated adaptor for RNA export)
- PIGA (phosphatidylinositol glycan anchor biosynthesis class A)
- PIP5K1B (phosphatidylinositol-4-phosphate 5-kinase type 1 beta)
- PLAT (plasminogen activator, tissue type)
- PRKAA2 (protein kinase AMP-activated catalytic subunit alpha 2)
- PUM2 (pumilio RNA binding family member 2)
- RBFOX1 (RNA binding fox-1 homolog 1)
- RBP1 (retinol binding protein 1)
- RCOR1 (REST corepressor 1)
- RNF19A (ring finger protein 19A, RBR E3 ubiquitin protein ligase)
- ROGDI (rogdi homolog)
- RWDD3 (RWD domain containing 3)
- SEL1L (SEL1L ERAD E3 ligase adaptor subunit)
- SESN3 (sestrin 3)
- SLC12A2 (solute carrier family 12 member 2)
- SLC37A4 (solute carrier family 37 member 4)
- SNW1 (SNW domain containing 1)
- SS18L1 (SS18L1, nBAF chromatin remodeling complex subunit)
- STAG2 (stromal antigen 2)
- STXBP4 (syntaxin binding protein 4)
- STXBP6 (syntaxin binding protein 6)
- SUPT7L (SPT7-like STAGA complex gamma subunit)
- SYK (spleen associated tyrosine kinase)
- SZT2 (seizure threshold 2 homolog (mouse))
- TASOR (transcription activation suppressor)
- TMEM132B (transmembrane protein 132B)
- TPPP (tubulin polymerization promoting protein)
- TRHDE (thyrotropin releasing hormone degrading enzyme)
- TRIL (TLR4 interactor with leucine rich repeats)
- TRPC4 (transient receptor potential cation channel subfamily C member 4)
- UBE2R2L (ubiquitin conjugating enzyme E2 R2)
- WASF1 (WAS protein family member 1)
- WASF3 (WASP family member 3)
- WDR7 (WD repeat domain 7)
- WDR70 (WD repeat domain 70)
- XPO1 (exportin 1)
- ZBTB10 (zinc finger and BTB domain containing 10)
- ZBTB34 (zinc finger and BTB domain containing 34)
- ZC3H12C (zinc finger CCCH-type containing 12C)

Transcript models since retired from RefSeq, score 80 or more (221):
XM_001233410, XM_003640837, XM_003642990, XM_003642995, XM_003643054, XM_004935074, XM_004935601, XM_004935790, XM_004937195, XM_004938775, XM_004940308, XM_004940309, XM_004940450, XM_004941065, XM_004942018, XM_004942677, XM_004942680, XM_004943009, XM_004943012, XM_004944286, XM_004945336, XM_004945338, XM_004945340, XM_004946673, XM_004949280,
XM_004949281, XM_004949282, XM_004949283, XM_004949285, XM_004949286, XM_004949690, XM_015275416, XM_015275703, XM_015275904, XM_015276045, XM_015276139, XM_015276140, XM_015276141, XM_015276143, XM_015276144, XM_015276145, XM_015276148, XM_015276149, XM_015276304, XM_015276310, XM_015276553, XM_015276555, XM_015276556, XM_015276699, XM_015276702,
XM_015277387, XM_015277519, XM_015277523, XM_015277524, XM_015277530, XM_015277566, XM_015277567, XM_015278708, XM_015279011, XM_015279120, XM_015279386, XM_015279387, XM_015279477, XM_015279485, XM_015279666, XM_015279667, XM_015280040, XM_015280293, XM_015280443, XM_015280444, XM_015280445, XM_015280446, XM_015280448, XM_015280450, XM_015280597,
XM_015280825, XM_015280826, XM_015280827, XM_015280882, XM_015281423, XM_015281424, XM_015281426, XM_015281427, XM_015281563, XM_015281564, XM_015281565, XM_015282141, XM_015282595, XM_015282611, XM_015282612, XM_015282613, XM_015282673, XM_015282980, XM_015283290, XM_015283295, XM_015283492, XM_015284570, XM_015284800, XM_015284806, XM_015284959,
XM_015284964, XM_015284965, XM_015284966, XM_015284967, XM_015284971, XM_015285321, XM_015285322, XM_015285323, XM_015285324, XM_015285325, XM_015285326, XM_015285327, XM_015285328, XM_015285473, XM_015285476, XM_015286046, XM_015286166, XM_015286317, XM_015286386, XM_015286387, XM_015286423, XM_015287112, XM_015287604, XM_015287605, XM_015287606,
XM_015287818, XM_015287823, XM_015288909, XM_015288966, XM_015289410, XM_015289465, XM_015289467, XM_015289468, XM_015289489, XM_015289532, XM_015289533, XM_015289537, XM_015289636, XM_015289642, XM_015290287, XM_015290666, XM_015290667, XM_015290668, XM_015290669, XM_015290670, XM_015290671, XM_015290672, XM_015290673, XM_015290674, XM_015290677,
XM_015290678, XM_015290681, XM_015290684, XM_015291127, XM_015291128, XM_015291129, XM_015291130, XM_015291131, XM_015291132, XM_015291134, XM_015291135, XM_015291136, XM_015291139, XM_015291140, XM_015291143, XM_015291145, XM_015291146, XM_015291508, XM_015291652, XM_015291653, XM_015291654, XM_015291656, XM_015291658, XM_015291659, XM_015292264,
XM_015292470, XM_015292561, XM_015292562, XM_015292563, XM_015292564, XM_015292565, XM_015292566, XM_015293255, XM_015293256, XM_015293257, XM_015293258, XM_015293396, XM_015293518, XM_015293519, XM_015294043, XM_015294589, XM_015294593, XM_015294594, XM_015294595, XM_015295360, XM_015295361, XM_015295365, XM_015295366, XM_015295367, XM_015295845,
XM_015295846, XM_015295985, XM_015296226, XM_015296227, XM_015296236, XM_015297107, XM_015298533, XM_015298708, XM_015298710, XM_015298711, XM_015298896, XM_015301090, XM_015301808, XM_015302242, XM_414804, XM_415537, XM_415853, XM_416018, XM_416948, XM_418870, XM_423762
